Organism: Mus musculus
Source: MSigDB 2026.2.Mm, GO biological process

Members (21):
Sec24b, Scap, Sec24a, Sar1a, Mia3, Tbc1d20, Sec31a, Cideb, Sec24c, Rab1a, Sec23b, Preb, Sec31b, Sar1b, Sec23a, Sec24d, Tmed2, Sec13, Mia2, Insig1, Surf4

Gene list: GOBP_COPII_COATED_VESICLE_CARGO_LOADING
COPII-coated vesicle cargo loading
Exact source: GO:0090110
